Organism: Homo sapiens
Source: miEAA, NPInter mature

microRNAs (5):
- hsa-miR-655-3p
- hsa-miR-21-3p
- hsa-miR-374c-5p
- hsa-miR-3529-5p
- hsa-miR-489-3p

microRNA set: MAP2K4P1
